Asbestosis
Homo sapiens, Enrichr library Rare Diseases AutoRIF Gene Lists

Set type: genes associated with a disease
Resource: https://amp.pharm.mssm.edu/geneshot/

Genes (105):
MUSK, PCNA, MARCO, GSTT1, PDGFRB, XRCC1, HMGB1, CDKN2A, NLRP3, SP1, MICA, SIRT3, IL10, CD14, OGG1, SOD3, CAD, CHI3L1, CYP2E1, CD19, NTM, TGFB1, KIT, REN, KL,
MMP9, HLA-A, MSC, CYP1A1, MPO, ECD, TARS1, ARC, GSTP1, GAN, ABO, MIP, FOS, RHO, BAP1, ERI3, CASP1, ADA, PYCARD, FRY, MSLN, TLE5, KIN, ASL, DPT,
BCR, TNN, GSTM1, MIA, RAC1, MMP2, CASP3, GALE, FEV, RIOX2, HLA-B, PDGFB, CARS1, CAPS, IL18, CEACAM5, CRP, EGFR, SOD2, HP, TNF, GPI, C3, COIL, C5,
NODAL, PRKN, CAST, AIDA, CPO, BAD, BCL2L1, APC, SCGB1A1, TIMP1, TTL, VIP, BAX, CXCL10, CAPS2, CD69, NAT2, NOS2, CD4, SPP1, ERBB2, ANG, FAS, PTGS2, ACE,
MAL, SRR, NF2, CXCR3, DAO
